Organism: Rattus norvegicus
Source: Alliance of Genome Resources disease annotations
Evidence codes: IEA electronic annotation; IEP expression pattern

Associated genes (32):
- Abca4 (ATP binding cassette subfamily A member 4): implicated via orthology, IEA based on ABCA4 (Hsa)
- Acvr1c (activin A receptor type 1C): marker, IEP PMID:29713904
- Alpk1 (alpha-kinase 1): implicated via orthology, IEA based on ALPK1 (Hsa)
- Asns (asparagine synthetase (glutamine-hydrolyzing)): marker, IEP PMID:29713904
- Bard1 (BRCA1 associated RING domain 1): marker, IEP PMID:29713904
- Card9 (caspase recruitment domain family, member 9): marker, IEP PMID:29713904
- Cdkn1a (cyclin-dependent kinase inhibitor 1A): marker, IEP PMID:29713904
- Cfap410 (cilia and flagella associated protein 410): implicated via orthology, IEA based on CFAP410 (Hsa)
- Crh (corticotropin releasing hormone): marker, IEP PMID:29713904
- Fcgr1a (Fc gamma receptor 1A): marker, IEP PMID:29713904
- Inhba (inhibin subunit beta A): marker, IEP PMID:29713904
- Itm2b (integral membrane protein 2B): implicated via orthology, IEA based on ITM2B (Hsa)
- Kcnh8 (potassium voltage-gated channel subfamily H member 8): marker, IEP PMID:29713904
- Lck (LCK proto-oncogene, Src family tyrosine kinase): marker, IEP PMID:29713904
- Mir204 (microRNA 204): implicated via orthology, IEA based on MIR204 (Hsa)
- Pf4 (platelet factor 4): marker, IEP PMID:29713904
- Phlda1 (pleckstrin homology-like domain, family A, member 1): marker, IEP PMID:29713904
- Ppp2r3c (protein phosphatase 2, regulatory subunit B'', gamma): implicated via orthology, IEA based on PPP2R3C (Hsa)
- Prph2 (peripherin 2): implicated via orthology, IEA based on PRPH2 (Hsa)
- Prps1 (phosphoribosyl pyrophosphate synthetase 1): implicated via orthology, IEA based on PRS4 (Sce)
- Prps1l1 (phosphoribosyl pyrophosphate synthetase 1-like 1): implicated via orthology, IEA based on PRS4 (Sce)
- Prps1l3 (phosphoribosyl pyrophosphate synthetase 1-like 3): implicated via orthology, IEA based on PRS4 (Sce)
- Prps2 (phosphoribosyl pyrophosphate synthetase 2): implicated via orthology, IEA based on PRS4 (Sce)
- Ptprc (protein tyrosine phosphatase, receptor type, C): marker, IEP PMID:29713904
- Rbp4 (retinol binding protein 4): implicated via orthology, IEA based on RBP4 (Hsa)
- Rcbtb1 (RCC1 and BTB domain containing protein 1): implicated via orthology, IEA based on RCBTB1 (Hsa)
- Rdh11 (retinol dehydrogenase 11): implicated via orthology, IEA based on RDH11 (Hsa)
- Sh3rf1 (SH3 domain containing ring finger 1): marker, IEP PMID:29713904
- Stx3 (syntaxin 3): implicated via orthology, IEA based on STX3 (Hsa)
- Tbx5 (T-box transcription factor 5): marker, IEP PMID:29713904
- Tub (TUB bipartite transcription factor): implicated via orthology, IEA based on TUB (Hsa)
- Vdr (vitamin D receptor): marker, IEP PMID:29713904

Further genes annotated to more specific terms (180):
Cnnm4, Dram2, Dhx38, Impg2, Adam9, Znf408, Lrat, Sag, Rpgr, Clcc1, Cib2, Pde6a, Best1, Idh3b, Fscn2, Grin2b, Sema4a, Slc6a6, Cnga1, Spata7, Fsd1l, Klc4, Mapkapk3, Prpf6, Pnpla7,
Kif3b, Rpgrip1, mt-Atp6, Zmat2, Idh3g, Epg5, Hgsnat, Ngf, Arl6, Pdzd7, Clrn1, Pnpla6, Cep250, Tmem216, Med12, Htra1, Tmem67, Rnu4-2, Cacna1f, Crb2, Tfam, Cdh23, Rp2, Rbp3, Cfap418,
Rp9, Rims2, Crx, Abhd12, Cwc27, Ctnna1, Rnu6-9, Saxo6, Tulp1, Slc7a14, Ttc8, Kl, Prpf3, Reep6, Pcdh15, Ca4, Rp1, Mfrp, Pitpnm3, Cat, Impg1, Mfsd8, Dhdds, Hars2, Cc2d2a,
Mt2, Rpe65, Nr2e3, Rp1l1, Aipl1, Hkdc1, Ift140, Bcan, Ccdc66, Opn4, Edn1, Cln3, Ift43, Pcare, Trnt1, Iqcb1, Timp3, Rab28, Guca1b, Ift172, Ush2a, Slc4a7, Topors, Prcd, Gucy2e,
Poc1b, Nek2, Rom1, Fam161a, Guca1a, Arl2bp, Fgfr2, Ift27, Rho, Ush1c, Cacna2d4, Pde6g, Whrn, Zfp513, Nrl, Agtpbp1, Prpf8, Pcyt1a, Rdh5, Bbs2, Tlcd3b, Cdhr1, Pde6b, Cerkl, Prom1,
Pten, Cntf, Agbl5, Mertk, Tbc1d32, Wdr19, Nek2l1, Ahr, Pigt, Adgrv1, Ttll5, Crb1, Pomgnt1, Gnat2, Myo7a, Aifm1, Arsg, Rpgrip1l, Kiaa1549, Rnu6-1, Pde6c, Rgr, Cngb1, Nphp4, Rlbp1,
Alms1, Hars1, Vegfa, Prpf31, Klhl7, Prpf4, Exosc2, Impdh1, Hgf, Hk1, Flvcr1, Ofd1, Mak, Ush1g, Snrnp200, Kiz, Sod1, Cryba1, Serpinf1, Dact2, Rnu6-8, Arl3, Idh3a, Espn, Vwa8,
Fdxr, Cfap20, LOC100911093, Arhgef18, Unc119

Disease: fundus dystrophy
A group of disorders involving predominantly the posterior portion of the ocular fundus, due to degeneration in the sensory layer of the RETINA; RETINAL PIGMENT EPITHELIUM; BRUCH MEMBRANE; CHOROID; or a combination of these tissues.
Identifier: DOID:8501
Synonyms: retinal dystrophies; Retinal Dystrophy
Parent terms: is a eye disease; is a retinal degeneration
Child terms with annotated genes: cone-rod dystrophy (25); Bothnia retinal dystrophy (1); Boucher-Neuhauser syndrome (2); retinitis pigmentosa (167); fundus albipunctatus (5); dystrophies primarily involving the retinal pigment epithelium (5); hereditary retinal dystrophy (2); Retinal Dystrophy, Early Onset Severe (1)
